MAP3K21 (mitogen-activated protein kinase kinase kinase 21)
Homo sapiens, KEA3, prePPI library

Content: binding partners predicted by PrePPI

Interacting proteins (570):
AAK1, ABI1, ABI3, ABL1, ABL2, ACVR1B, ACVR1C, ACVR2A, ACVR2B, ADRB2, AGAP1, AHI1, AKT1, AKT2, ALK, AMHR2, ANKRD37, ANKS6, APC, APOA1, APP, AR, ARHGAP10, ARHGAP27, ARHGAP32,
ARHGEF16, ARHGEF19, ARHGEF26, ARHGEF37, ARHGEF4, ARHGEF5, ARHGEF6, ARHGEF7, ARRB2, ASAP1, ASAP2, ATM, AURKA, AURKB, AXIN1, BACE2, BAIAP2L2, BCAR1, BCOR, BIRC7, BLK, BMPR1A, BMPR2, BRAF, BRCA1,
BRSK2, BTK, BTRC, BUB1, BUB1B, CAD, CAMK2A, CAMK2B, CAMK2G, CAMKK1, CAMKK2, CAMKV, CASK, CBL, CBLC, CCNA2, CCNB1, CCND1, CCND2, CCND3, CCNE1, CCNE2, CCNF, CCNG1, CCNK,
CCNO, CCNP, CCNT1, CCNT2, CCNY, CD27, CD81, CDC20, CDC25A, CDC42BPG, CDC42EP5, CDK1, CDK12, CDK13, CDK14, CDK15, CDK18, CDK2, CDK4, CDK5, CDK5R1, CDK5R2, CDK7, CDK9, CDKL2,
CDKL4, CDKL5, CDKN2A, CHEK1, CHUK, CIT, CLK1, CLK2, CLK3, CLK4, CMA1, CNKSR3, COBL, COQ8A, CRK, CRKL, CSK, CSNK1A1, CSNK1D, CSNK1E, CSNK1G2, CSNK1G3, CSNK2A1, CSNK2A2, CSNK2A3,
CTNNB1, CTRB1, CTRB2, CTSG, CTTN, CXCR4, DAG1, DAPK1, DAPK2, DAPK3, DAXX, DBNL, DCLK1, DCLK2, DDR1, DIPK1A, DIPK1B, DIPK2A, DNMBP, DOCK3, DSTYK, DUSP10, DUSP4, DUSP9, DVL2,
DYRK1A, DYRK1B, DYRK3, ECT2, EDN1, EFNA1, EGFR, EIF2AK1, EIF2AK2, EIF2AK3, ELANE, EP300, EPB41L5, EPHA10, EPHA6, ERBB2, ERBB3, ERCC6, ERN1, ERN2, ERRFI1, EXOSC9, F10, F12, F2,
F7, FCER1A, FCHSD1, FEM1A, FER, FGD4, FGF12, FGFR1, FGFR2, FGFR3, FGFR4, FGR, FLT1, FLT3, FNBP1, FOXO1, FRK, FRS2, FYN, GNAI2, GNAL, GNAQ, GNAZ, GNB1, GRB10,
GRB14, GRB2, GRK1, GRK2, GRK5, GRM1, GSK3A, GSK3B, GUCY2C, HACD3, HCK, HCLS1, HDAC3, HDAC4, HERPUD1, HIPK2, HIPK3, HIPK4, HRAS, HUNK, IBTK, IGF1R, IKBKB, IKBKE, IL22RA2,
IL31RA, IL6ST, ILK, INPP5D, INPPL1, INSR, INSRR, IQUB, IRAK1, IRAK2, IRAK3, IRAK4, IRS2, ITCH, ITK, ITSN1, JAK2, JAK3, JUN, KALRN, KDM6B, KIT, KLK5, KLK6, KLK8,
KLKB1, KRAS, KSR1, KSR2, LATS1, LATS2, LCK, LIMK1, LIMK2, LMTK1, LMTK2, LMTK3, LPAR3, LRRK2, LTK, LYN, LYZL1, LYZL2, MAK, MAP2K1, MAP2K2, MAP2K3, MAP2K4, MAP2K5, MAP2K6,
MAP2K7, MAP3K1, MAP3K10, MAP3K11, MAP3K12, MAP3K13, MAP3K14, MAP3K19, MAP3K2, MAP3K20, MAP3K21, MAP3K3, MAP3K4, MAP3K5, MAP3K6, MAP3K7, MAP3K8, MAP3K9, MAP4K1, MAP4K2, MAP4K3, MAP4K5, MAPK1, MAPK10, MAPK13,
MAPK14, MAPK15, MAPK4, MAPK6, MAPK7, MAPK8, MAPK8IP1, MAPK8IP2, MAPK8IP3, MAPK9, MAPKAPK2, MAPKAPK5, MAPKBP1, MARK2, MARK3, MARK4, MASP2, MAST1, MAST2, MAST3, MAST4, MASTL, MATK, MCF2L, MDFI,
MDFIC, MDM2, MECOM, MELK, MEN1, MEX3B, MID1, MINK1, MRE11, MTOR, MUL1, MUSK, MYLK2, MYLK3, MYLK4, MYO3A, NCF1, NCK1, NCK2, NCOR1, NDUFS4, NEK10, NEK2, NEK3, NEK4,
NEK5, NEK6, NEK7, NEK8, NFKBID, NGEF, NIM1K, NLK, NOTCH1, NOXO1, NPR1, NPTN, NRBP2, NTRK1, NTRK3, NUB1, OBSCN, OXSR1, PAK1, PAK2, PAK4, PAK6, PDE6G, PDE6H, PDGFRA,
PDGFRB, PDIK1L, PDPK1, PDPK2P, PEBP1, PHIP, PHKG1, PHKG2, PIK3CB, PIK3R4, PIM1, PIM3, PKDCC, PKIA, PKMYT1, PKN1, PKN3, PLA2G1B, PLCG2, PLEKHA1, PLK1, PLK2, PLK3, PLK4, PLK5,
PNCK, PPP1R13L, PPP1R27, PRAG1, PRKAA1, PRKAA2, PRKAB1, PRKACA, PRKACB, PRKACG, PRKAR1B, PRKAR2A, PRKAR2B, PRKCA, PRKCB, PRKCD, PRKCE, PRKCG, PRKCI, PRKCQ, PRKCZ, PRKD1, PRKD2, PRKD3, PRKG2,
PRKN, PRKX, PRKY, PROZ, PRSS3, PSKH1, PSKH2, PSMD10, PTK2, PTK2B, PTK6, PTK7, PTPN11, PTPRN, PXK, RAD23B, RAD50, RASA1, RB1, RB1CC1, RBL1, RBL2, RET, RIOK3, RIPK1,
RIPK2, RIPK3, ROR1, ROR2, RPS6KA1, RPS6KA2, RPS6KA3, RPS6KA4, RPS6KA5, RPS6KB1, RPS6KC1, RTN4, RUSC1, SBK2, SCYL1, SCYL2, SEMA4C, SFN, SGK2, SGK3, SH2B2, SH2D3A, SH2D3C, SH3D19, SH3RF1,
SH3TC1, SHANK2, SHANK3, SHC1, SIK1, SIRT1, SKAP1, SLA2, SLK, SMAD3, SMAD6, SNRK, SOCS1, SOCS3, SORBS1, SORBS3, SOX2, SPACA3, SPATA13, SQSTM1, SRC, SRPK1, STAC, STAT1, STAT3,
STAT5A, STAT5B, STK11, STK24, STK25, STK26, STK3, STK32A, STK32B, STK32C, STK33, STK38, STK38L, STK4, STRADB, STUB1, SUMO1, SUMO2, SYK, TACC3, TAF1, TAOK2, TAOK3, TEC, TERF1,
TERF2, TEX14, TFG, TGFBR1, TGFBR2, TLR3, TLR9, TNFRSF11A, TNIK, TNK1, TNK2, TP53, TP73, TPX2, TRAF2, TRAF4, TRAF6, TRIB1, TRIB2, TRIB3, TRIM28, TRPM7, TSSK6, TTBK1, TTK,
UBC, UBD, UBL4A, UHMK1, ULK1, VAV2, VAV3, VRK1, VRK2, VRK3, WNK2, WNK3, YES1, YWHAB, YWHAE, YWHAG, YWHAH, YWHAQ, YWHAZ, ZAP70
